Organism: Pseudomonas aeruginosa PAO1
Source: Gene Ontology annotations
Aspect: molecular function
Evidence codes: IEA electronic annotation

Genes annotated directly (1):
- PA4113 (sugar efflux transporter): enables, IEA

Further genes annotated to more specific terms (12):
fruA, glpF, PA0241, PA1051, PA1682, PA2004, PA2068, PA2322, PA2341, PA3761, pslD, ptsN

GO term: carbohydrate transmembrane transporter activity
Enables the transfer of carbohydrate from one side of a membrane to the other.
Identifier: GO:0015144
Parent terms: is a transmembrane transporter activity
Child terms with annotated genes: carbohydrate:monoatomic cation symporter activity (3); protein-N(PI)-phosphohistidine-carbohydrate phosphotransferase activity (3); gluconate transmembrane transporter activity (3); oligosaccharide transmembrane transporter activity (3); polysaccharide transmembrane transporter activity (1); glycerol transmembrane transporter activity (1); ABC-type carbohydrate transporter activity (1); sugar transmembrane transporter activity (3); protein-phosphocysteine-sugar phosphotransferase activity (2)
